# GOBP_PEPTIDE_BIOSYNTHETIC_PROCESS

Organism: Homo sapiens
Source: MSigDB 2026.2.Hs, GO biological process

peptide biosynthetic process

Members (19):
- BDH2 (3-hydroxybutyrate dehydrogenase 2)
- CNDP2 (carnosine dipeptidase 2)
- DMD (dystrophin)
- ELANE (elastase, neutrophil expressed)
- FURIN (furin, paired basic amino acid cleaving enzyme)
- GCLC (glutamate-cysteine ligase catalytic subunit)
- GCLM (glutamate-cysteine ligase modifier subunit)
- GGT1 (gamma-glutamyltransferase 1)
- GSS (glutathione synthetase)
- HAGH (hydroxyacylglutathione hydrolase)
- KLK5 (kallikrein related peptidase 5)
- KLK7 (kallikrein related peptidase 7)
- MGST2 (microsomal glutathione S-transferase 2)
- NFE2L2 (NFE2 like bZIP transcription factor 2)
- PCSK1 (proprotein convertase subtilisin/kexin type 1)
- PCSK5 (proprotein convertase subtilisin/kexin type 5)
- SLC1A1 (solute carrier family 1 member 1)
- SLC1A2 (solute carrier family 1 member 2)
- SPINK5 (serine peptidase inhibitor Kazal type 5)

Exact source: GO:0043043
